# Osteosclerosis

Organism: Homo sapiens
Source: Harmonizome dataset DISEASES Curated Gene-Disease Association Evidence Scores 2025
Set type: disease
Association: gene-disease associations by integrating evidence from manual literature curation
Measurement: association by literature curation

A bone remodeling disease that results_in abnormal elevated bone density or mass. (Human Disease Ontology, DOID_4254)

Genes (17):
MAP2K1, GJA1, ITGB3, TGFB1, ANKH, MITF, TNFSF11, CA2, PLEKHM1, CLCN7, OSTM1, SNX10, IKBKG, TCIRG1, LRP5, SLC4A2, TNFRSF11A
